# GO0032993 protein dna complex

Organism: Homo sapiens
Source: miEAA, miRWalk GO mature

microRNAs (74):
hsa-miR-125b-5p hsa-miR-744-5p hsa-miR-194-5p hsa-miR-200b-3p hsa-miR-140-5p hsa-miR-769-3p hsa-let-7c-5p hsa-miR-200c-3p hsa-miR-221-3p hsa-let-7f-5p hsa-miR-149-5p hsa-miR-23b-3p hsa-miR-16-5p hsa-miR-214-3p hsa-miR-204-5p hsa-miR-98-5p hsa-let-7c hsa-miR-27a-3p hsa-miR-26a-5p hsa-miR-200a-3p hsa-miR-34b-3p hsa-let-7e hsa-miR-125a-5p hsa-let-7a-5p hsa-miR-148b-3p
hsa-miR-182-5p hsa-miR-30a-3p hsa-miR-615-3p hsa-let-7b hsa-miR-760 hsa-miR-30c-5p hsa-miR-26b-5p hsa-miR-193b-3p hsa-miR-429 hsa-miR-181a-5p hsa-miR-34a-5p hsa-miR-1226-3p hsa-miR-335-5p hsa-miR-181d-5p hsa-miR-625-5p hsa-miR-130b-3p hsa-miR-186-5p hsa-miR-370-3p hsa-let-7g-5p hsa-miR-532-3p hsa-miR-124-3p hsa-miR-423-5p hsa-miR-155-5p hsa-miR-181b-5p hsa-miR-19b-3p
hsa-miR-331-3p hsa-miR-9-5p hsa-miR-130b-5p hsa-miR-133a-3p hsa-miR-92a-3p hsa-miR-1-3p hsa-miR-218-5p hsa-miR-29b-3p hsa-miR-150-5p hsa-let-7g hsa-miR-99b-5p hsa-let-7d-5p hsa-miR-30d-5p hsa-miR-22-3p hsa-miR-34c-5p hsa-miR-25-3p hsa-miR-30a-5p hsa-let-7b-5p hsa-miR-374a-5p hsa-let-7e-5p hsa-miR-21-5p hsa-miR-324-5p hsa-miR-185-5p hsa-miR-484
